isolated elevated serum creatine phosphokinase levels
Danio rerio, Alliance of Genome Resources disease annotations

An inherited metabolic disorder characterized by elevated serum creatine kinase levels in the absence of muscle weakness or other symptoms that has material basis in in some cases in heterozygous mutation in the CAV3 gene on chromosome 3p25.3.

Identifier: DOID:0111338
Synonyms: CPK, ELEVATED SERUM; Creatine Phosphokinase, Elevated Serum; idiopathic hyperCKemia; isolated hyperCKemia
Parent terms: is a autosomal dominant disease; is a inherited metabolic disorder
Evidence codes: IEA electronic annotation

Associated genes (3):
- ano5a (anoctamin 5a): implicated via orthology, IEA based on ANO5 (Hsa)
- cav3 (caveolin 3): implicated via orthology, IEA based on CAV3 (Hsa)
- ano5b (anoctamin 5b): implicated via orthology, IEA based on ANO5 (Hsa)
